Organism: Homo sapiens
Source: Harmonizome dataset TargetScan Predicted Conserved microRNA Targets
Set type: microRNA
Association: target gene-microRNA associations predicted using conserved miRNA seed sequences
Measurement: association by computational motif search

Genes (232):
ZBTB38, CDKAL1, PELI2, C5orf63, RAMP2, C1QTNF7, LARGE1, ZDHHC15, TMSB15B, SLC12A2, FAM24A, SLC5A3, SMIM8, FAM24B, UBE2L3, ZNF24, HHIP, ARL5B, DPY19L4, EMCN, HNRNPH2, SEMA5A, SLC2A4RG, RPL36A-HNRNPH2, KCNJ6,
PAX6, TSPYL4, RIF1, PTBP2, DIMT1, POT1, SMC5, TBL1X, SATB1, YIPF5, MBNL1, CCDC142, SEMA3E, CAST, DESI2, TFAP2D, CCNG1, IFT80, NLGN4X, ABHD12B, TRPS1, AGPAT1, RNF168, TLE4, GSE1,
NLGN4Y, TTC17, ULK2, EEF1AKMT3, SPRY1, ZDHHC21, RBPMS, ARIH1, XPNPEP1, HP1BP3, RERE, VEZT, PHACTR1, AUTS2, OTUD3, HSPA5, ECE1, MSL1, KLF12, OSBPL2, FGF12, TM2D2, BPNT2, SCP2, BNC2,
BTBD9, FZD3, FBXL19, LPAR1, RAPGEF2, KAT6A, ARHGAP31, SLC16A12, F2R, ITGA9, BRCC3, TMEM255A, SMARCA4, DCTD, ENPEP, SMARCD1, NHSL1, DDHD2, PITPNA, C8orf44-SGK3, PHF2, SGK3, ANKRD44, SMYD1, ANKRD13C,
SLC17A6, DNAJA2, HEPACAM, PPP1R12A, TM9SF3, OSBPL9, STXBP5L, FOXO3, DHX15, SPOPL, RBM12, SSH2, ISL1, AFF2, ZSCAN12, NTRK3, GGCX, SMG1, SH2B3, NECAP1, AEBP2, ATRX, MICAL3, IFNAR1, SENP3,
JAG2, PIK3CG, CDK13, PTAR1, CHML, DACH1, CAMTA1, UPF2, AGAP2, ARHGAP42, ZRANB1, VTA1, FAM120AOS, RB1CC1, COPS3, THRB, HMGB1, NUFIP2, EEIG1, KRT85, SGIP1, CUL3, CCDC169-SOHLH2, SOHLH2, BAZ2B,
C17orf78, CREBZF, GJC1, PGM2L1, TMTC1, ZIC4, WDR17, PBRM1, TSPAN3, PGBD5, SIPA1L3, NFYA, METTL8, TRIM52, KPNA4, IGF1R, TET2, EMB, SRP72, HNRNPC, USP47, LACC1, LRRC19, CUX1, RBM33,
TRIM33, MARCKS, MCTP2, HECTD3, APBB2, PHF14, CADM3, MYCBP, RALGPS2, DCC, SIRPA, NFAT5, JOSD1, HAPLN1, NR5A2, KY, ZNF793, F2RL2, LARP1, RIMBP2, FOXP2, TRDMT1, CPEB4, TSHZ2, KIAA1755,
TFRC, ATXN1, GREM1, ONECUT2, FAM199X, EVI5, PHLPP2, GDA, HOMEZ, ZCCHC24, PKHD1, KLHL5, PRTG, MMS22L, ARK2C, ZNF652, TIMP3, STRN, GDF11, HNRNPU, KLHL42, AMOT, PRICKLE2, TEAD1, RAB6B,
ZMYM2, KCNN3, SPRY3, SCAI, SECISBP2L, DNAL1, FRMD4A

Set: hsa-miR-4699-5p
Link: http://www.targetscan.org/cgi-bin/targetscan/vert_70/targetscan.cgi?mirg=hsa-miR-4699-5p
